# hypomyelinating leukodystrophy 24

Organism: Mus musculus
Source: Alliance of Genome Resources disease annotations
Evidence codes: IEA electronic annotation

A hypomyelinating leukodystrophy characterized by global developmental delay and neurologic deterioration that has material basis in heterozygous mutation in the ATP11A gene on chromosome 13q34.

Associated genes (1):
- Atp11a (ATPase, class VI, type 11A): implicated via orthology, IEA based on ATP11A (Hsa)

Identifier: DOID:0070406
Synonyms: HLD24
Parent terms: is a autosomal dominant disease; is a hypomyelinating leukodystrophy
